ZNF583 (zinc finger protein 583)
Homo sapiens, ChEA3 tissue library, hematopoietic

Content: genes co-expressed with the factor in samples of this tissue

Co-expressed genes (300):
RP11-214K3.5 OR2R1P IGHV3-65 RP11-474L11.5 RP13-15M17.1 AC103563.5 AC027612.1 AC103563.4 RPSAP60 AP000797.1 PDE4C USHBP1 SSTR2 NPFFR1 CHST6 AC110926.4 RP11-1085N6.1 ZNF382 DRAXIN ZBTB8A TSLIG3C DACT3 CA5A TRIM73 ZNF774
STAMBPL1 SLC7A14 GGT6 SNRPGP9 MOGAT3 TSPAN10 TCF23 YWHAQP5 DNAL1 PRSS27 RP11-337C18.4 CA6 HAMP WNT9B MARVELD3 GTF2IRD1 CX3CL1 SLC29A4 RP11-286N22.8 ZNF843 TACC2 C2orf15 GALR1 RIMS2 MOBP
SLC28A2 PCDHB1 TYRO3 LYPD5 VSTM4 ZBTB8B RBM22P2 TFAP4 TLCD2 ATCAY MAS1 SULT2A1 ANKS4B DENND2C KCTD19 SMIM31 ZNF713 AC016712.1 DENND2A ATP6V0D2 ASB18 PLPP2 UQCRHL ZNF483 ADAM29
ONECUT3 KSR2 RPL15P1 PRKN DUOX1 CDKL5 SLC1A6 BMPR1A HFE RP11-307A17.2 PSPN HCAR1 CFAP74 RPS3AP44 PGBD5 MYH7B TMEM130 PLA2G4C SEC14L6 TEX9 C3orf70 SCRG1 FITM2 CYP4F8 SPATA6L
MAPT CAMK2B RPLP0P2 IQANK1 FLJ42102 LGI1 CCDC144A SLC16A10 RNF212 ADAMTS4 HES2 OTUD7B TMEM52B XKR4 MAGI2 CCR4 CCDC30 PTGR2 SLC47A1 PROSER3 MDS2 KCNH6 POPDC1 CTRC RNF207
P2RX5-TAX1BP3 NKAPD1 GLB1L3 KIR3DX1 CHDH MGAT4C AC009967.3 CHST5 RERG FBXO27 SLC52A1 CCNB3P1 SYNPO2L MRPS17P1 C2orf92 TERB1 MYO15A AC073065.3 HAP1 AP4S1 PRR27 SAMD5 AGBL3 ABCB5 MOCS3
FBXO48 ZNF793 PKD1L2 SH2D3A FUT2 GJC1 C5AR2 CFAP221 ZNF969P ZFP14 SHH GIPR LRRC74B RP11-382D8.5 CPT1C ITIH5 FBLIM1 BNIP3P28 SLC60A2 LETM2 RARS1P1 PIGR IFT22 ADGRF1 TTLL7
KCNJ5 RP1-296G17.3 CYP2B7P SNX29P2 KIF6 GYG2P1 RAB36 TIPE3 SLC51A FER1L4 NMNAT1 STPG1 PCDHA9 CERS5 RBFOX3 RP11-354K4.1 CYP3A43 HSD11B1L GHR RP5-961K14.2 RSPH10B RPS6KA5 PCDHB9 PCDHA10 GTF2IRD2
RSPH10B2 MPLKIP RFTN2 RND1 RP11-617J18.1 SPIRE2 HMGB1P39 CNDP1 CCDC27 SCIN FGFR2 FAM227A SLC24A2 SLC36A2 MC5R PYGM ODAPH NPHP1 AGMAT DOCK8-AS1 STMND1 CCDC24 PCBD2 RP13-130D24.1 ZNF674
DSG3 RP11-44F14.1 SCN3B PRELP MAST1 EYS PCDHGA8 CACNA1A ZNF385C KIAA1210 TRPV3 RP11-44D5.1 FBXW10 DPAGT1 GABRG3 BORCS8 PROM2 SLC1A2 TINCR KCNN3 MACROD2 SVOP FFAR4 LRRC36 TMEM134
CCDC198 RP11-15G8.1 GREB1 WTIP SLC13A4 RP1-34L19.1 KLB EML1 ALDH8A1 ZNF554 ZFR2 CATSPERG DISP2 WDR31 PPP1R13L RGS9 COLEC12 DAPK2 KCNE4 ACOXL MIR9-1HG POLN CCDC40 Z97634.3 STRA6
ZDHHC8BP SPMIP4 RP11-2I17.1 ZNF383 RP11-229P13.2 CEP126 SPATA1 GPLD1 HSPA4L NR1I3 SRSF6 PDP2 HERC2P8 MTBP TRMT10B ARPIN CCT8P1 FRMPD1 MANSC1 CYP17A1 TCTN1 INGX ANKS1B AARD AL354828.1
